senescence-associated heterochromatin focus
Sus scrofa, Gene Ontology annotations

A transcriptionally-silent heterochromatin structure present in senescent cells. Contains the condensed chromatin of one chromosome and is enriched for histone modifications. Thought to repress expression of proliferation-promoting genes.

Identifier: GO:0035985
Synonyms: SAHF; senescence-associated heterochromatin foci
Parent terms: is a heterochromatin
Aspect: cellular component
Evidence codes: IEA electronic annotation

Genes annotated directly (2):
- CDKN2A (cyclin dependent kinase inhibitor 2A): located in, IEA
- HMGA2 (high mobility group AT-hook 2): located in, IEA
